Organism: Schizosaccharomyces pombe
Source: PomBase single-locus phenotype annotations

Genes whose perturbation gives this phenotype (1):
- avt3 (vacuolar amino acid transmembrane transporter Avt3): avt3delta (deletion, Substance quantification) PMID:26083598

Phenotype: increased vacuolar proline level
A cell phenotype observed in the vegetative growth phase of the life cycle in which the amount of L-proline measured in the vacuole is higher than normal.
Identifier: FYPO:0004774
Synonyms: increased level of proline in vacuole; increased vacuolar L-proline level; increased vacuolar proline level during vegetative growth
Parent terms: is a increased level of substance in vacuole; is a increased cellular proline level
